# cleavage furrow formation

Organism: Canis lupus familiaris
Source: Gene Ontology annotations
Aspect: biological process
Evidence codes: IBA biological aspect of ancestor; IEA electronic annotation; ISS sequence or structural similarity

Generation of the cleavage furrow, a shallow groove in the cell surface near the old metaphase plate that marks the site of cytokinesis. This process includes the recruitment and localized activation of signals such as RhoA at the site of the future furrow to ensure that furrowing initiates at the correct site in the cell.

Genes annotated directly (2):
- SNX33 (sorting nexin 33): involved in, IEA
- RHOA (ras homolog family member A): involved in, ISS

Genes annotated directly: involved in, IBA; IEA (4):
- SNX18 (sorting nexin 18)
- SNX9 (sorting nexin 9)
- SPIRE1 (spire type actin nucleation factor 1)
- SPIRE2 (spire type actin nucleation factor 2)

Further genes annotated to more specific terms (1):
- PLK1 (polo like kinase 1)

Identifier: GO:0036089
Parent terms: is a cytokinetic process; is a plasma membrane invagination; part of cytoskeleton-dependent cytokinesis
Child terms with annotated genes: mitotic cleavage furrow formation (2)
